# atrial fibrillation

Organism: Homo sapiens
Source: Enrichr library OMIM Expanded
Set type: genes associated with a disease
Resource: http://www.omim.org/downloads

Genes (85):
CDK1 CTNNB1 HDAC2 CREB1 MEN1 OPRD1 CSNK2A1 KCNQ1 POU2F1 GNAQ KCNA5 PTPRK ATFB2 PLAG1 ADCY2 GIPC1 GJA5 NFKB1 TFAP2A ARNT PIK3R1 DRD2 CRHR1 PPP2CA VIPR1
NPPA ATFB5 FOS TSHB PTK2 PPARA PTPN13 JAK2 GNAS CREBBP CCND1 CSNK2A2 CAV3 IQGAP1 APC CGA PTGIR HMGA2 AIP CDX2 BUB1 HNF1A AKAP13 KCNE2 LHCGR
ADRB2 DRD1 AHR NCOR2 FUS ADORA2A NHERF1 KPNA2 TSHR IGF1R THRA EGFR GNAI2 CTBP1 ADCY5 RELA CXCR2 JAK1 LHB ADCY1 CAV1 GTF2B HNF4A EP300 STAT3
NR2F1 PRKACA SMAD1 CEBPA RGS18 HNF1B ARHGEF4 AXIN2 HSP90AA1 PTPRU
